# autosomal dominant intellectual developmental disorder 59

Organism: Drosophila melanogaster
Source: Alliance of Genome Resources disease annotations
Evidence codes: IEA electronic annotation

An autosomal dominant intellectual developmental disorder that has material basis in heterozygous mutation in the CAMK2G gene on chromosome 10q22.

Associated genes (1):
- CaMKII (Calcium/calmodulin-dependent protein kinase II): implicated via orthology, IEA based on CAMK2G (Hsa)

Identifier: DOID:0061033
Synonyms: autosomal dominant mental retardation 59; intellectual developmental disorder 59; MRD59
Parent terms: is a autosomal dominant intellectual developmental disorder
